cysteine-tRNA ligase activity
Aspergillus nidulans FGSC A4, Gene Ontology annotations

Catalysis of the reaction: ATP + L-cysteine + tRNA(Cys) = AMP + diphosphate + L-cysteinyl-tRNA(Cys).

Identifier: GO:0004817
Synonyms: cysteinyl-tRNA synthetase activity
Parent terms: is a aminoacyl-tRNA ligase activity
Aspect: molecular function
Evidence codes: IBA biological aspect of ancestor; IEA electronic annotation

Genes annotated directly (1):
- ANIA_08800 (cysteine--tRNA ligase): enables, IBA; IEA
